Organism: Homo sapiens
Source: Rat Genome Database disease ontology annotations
Evidence codes: EXP inferred from experiment; IAGP association of genotype and phenotype

Genes annotated directly (4):
- ABCA3 (ATP binding cassette subfamily A member 3): IAGP from ClinVar PMID:18024538; IAGP from ClinVar PMID:25741868
- RAB5B (RAB5B, member RAS oncogene family): IAGP from ClinVar PMID:25741868
- SFTPB (surfactant protein B): EXP from CTD; IAGP from ClinVar; IAGP from OMIM; 7 more
- SFTPC (surfactant protein C): IAGP from ClinVar PMID:25741868

Disease: Pulmonary Surfactant Metabolism Dysfunction 1
Identifier: DOID:9001026
Synonyms: congenital pulmonary alveolar proteinosis 1; Interstitial Lung Disease Due To Surfactant Protein B Deficiency; nonspecific interstitial lung disease due to surfactant protein B deficiency; SFTPB-RELATED DISORDER; SMDP1
Parent terms: is a interstitial lung disease; is a Congenital Pulmonary Alveolar Proteinosis
